Relations of Homo sapiens CTDSPL2 in curated interaction databases, through Pathway Commons

CTDSPL2 interacts with APEX1 (BioGRID) [PMID 28986522, 34079125]; ATF1 (BioGRID) [PMID 26674342]; ATP5F1E (BioGRID) [PMID 26496610]; ATP5F1EP2 (IntAct) [PMID 26496610]; BRD3 (BioGRID) [PMID 30554943]; CDC42BPA (IntAct/BioGRID) [PMID 26496610]; CDK1 (BioGRID) [PMID 26674342]; CPNE8 (IntAct/BioGRID) [PMID 26496610]; DSP (BioGRID) [PMID 26674342]; ELAVL1 (BioGRID) [PMID 19322201]; ELFN2 (BioGRID) [PMID 33961781]; ELOC (IntAct/BioGRID) [PMID 26496610]; EPPK1 (BioGRID) [PMID 26674342]; ERH (BioGRID) [PMID 26674342]; FBXL19 (IntAct/BioGRID) [PMID 26496610]; FGD4 (BioGRID) [PMID 32203420]; FUS (BioGRID) [PMID 26674342]; H1-3 (BioGRID) [PMID 26674342]; H2AC18 (BioGRID) [PMID 26674342]; H2AC19 (BioGRID) [PMID 26674342]; H2BC10 (BioGRID) [PMID 34079125]; H2BC21 (BioGRID) [PMID 35271311]; H2BC4 (BioGRID) [PMID 34079125]; H2BC6 (BioGRID) [PMID 34079125]; H2BC7 (BioGRID) [PMID 34079125].
CTDSPL2 interacts with H2BC8 (BioGRID) [PMID 34079125]; H3-3A (BioGRID) [PMID 36089195]; H3-3B (BioGRID) [PMID 36089195]; H3C1 (BioGRID) [PMID 36089195]; H3C10 (BioGRID) [PMID 36089195]; H3C11 (BioGRID) [PMID 36089195]; H3C12 (BioGRID) [PMID 36089195]; H3C2 (BioGRID) [PMID 36089195]; H3C3 (BioGRID) [PMID 36089195]; H3C4 (BioGRID) [PMID 36089195]; H3C6 (BioGRID) [PMID 36089195]; H3C7 (BioGRID) [PMID 36089195]; H3C8 (BioGRID) [PMID 36089195]; H4C1 (BioGRID) [PMID 30804502]; H4C11 (BioGRID) [PMID 30804502]; H4C12 (BioGRID) [PMID 30804502]; H4C13 (BioGRID) [PMID 30804502]; H4C14 (BioGRID) [PMID 30804502]; H4C15 (BioGRID) [PMID 30804502]; H4C16 (BioGRID) [PMID 30804502]; H4C2 (BioGRID) [PMID 30804502]; H4C3 (BioGRID) [PMID 30804502]; H4C4 (BioGRID) [PMID 30804502]; H4C5 (BioGRID) [PMID 30804502]; H4C6 (BioGRID) [PMID 30804502].
CTDSPL2 interacts with H4C8 (BioGRID) [PMID 30804502]; H4C9 (BioGRID) [PMID 30804502]; HNF1A (BIND) [PMID 14988562]; HNF4A (BIND) [PMID 14988562]; HNRNPM (BioGRID) [PMID 26674342]; HNRNPR (BioGRID) [PMID 26674342]; HSPA5 (BioGRID) [PMID 35021089]; ILF2 (BioGRID) [PMID 26674342]; ILF3 (BioGRID) [PMID 26674342]; IPP (IntAct/BioGRID) [PMID 26496610]; JAK1 (IntAct/BioGRID) [PMID 26496610]; KIF14 (BioGRID) [PMID 31586073]; KLF16 (IntAct/BioGRID) [PMID 26496610]; KPNA1 (BioGRID) [PMID 33961781, 35021089]; KPNA2 (IntAct/BioGRID) [PMID 27880917, 33961781, 35021089]; KPNA3 (IntAct/BioGRID) [PMID 27880917, 35021089]; KPNA4 (IntAct/BioGRID) [PMID 27880917, 35021089, 35044719]; KPNA6 (BioGRID) [PMID 35021089]; KPNB1 (IntAct/BioGRID) [PMID 27880917, 35021089]; MED15 (IntAct/BioGRID) [PMID 26496610]; MYBL2 (IntAct/BioGRID) [PMID 26496610]; MYC (IntAct) [PMID 35044719]; MYO1E (BioGRID) [PMID 35271311]; NCOA3 (BioGRID) [PMID 26674342]; NIPBL (BioGRID) [PMID 26674342].
CTDSPL2 interacts with NUMA1 (BioGRID) [PMID 35271311]; NUP153 (IntAct/BioGRID) [PMID 27880917]; NUP160 (BioGRID) [PMID 26674342]; NUP93 (IntAct/BioGRID) [PMID 27880917]; NUPR1 (BioGRID) [PMID 32780723]; PARP1 (BioGRID) [PMID 26674342]; PDIK1L (IntAct/BioGRID) [PMID 28514442, 32296183, 32707033, 33961781, 35021089]; PLEKHA4 (BioGRID) [PMID 31091453]; PRC1 (BioGRID) [PMID 31586073]; PRNP (BioGRID) [PMID 36543142]; RANBP2 (IntAct/BioGRID) [PMID 27880917]; RANGAP1 (IntAct/BioGRID) [PMID 27880917]; RPL10 (IntAct/BioGRID) [PMID 26496610]; RPL6 (BioGRID) [PMID 26674342]; SCYL1 (IntAct/BioGRID) [PMID 26496610]; SLC27A2 (IntAct/BioGRID) [PMID 26496610]; SPOP (BioGRID) [PMID 28805822]; STK35 (IntAct/BioGRID) [PMID 28514442, 32707033, 33961781, 35021089]; TARDBP (BioGRID) [PMID 26674342]; TBX5 (BioGRID) [PMID 35182466]; TIAM1 (BioGRID) [PMID 32203420]; VIRMA (BioGRID) [PMID 29507755]; ZRANB1 (BioGRID) [PMID 35944360].